# TEAD1 (TEA domain transcription factor 1) (part 6 of 7)

Organism: Homo sapiens
Source: GTRD 20.06
Method: at least one ChIP-seq meta-cluster of the factor in the promoter, -1000 to +100 bp from the transcription start site

Bound genes, continued:
GGPS1, AKT1, TCF7, RN7SKP134, NCALD, FGFBP3, MMRN2, SPATA18, TMEM256, BBOX1, ENSG00000283219, HS6ST1, COLGALT1, AL353771.1, MIR640, RNU6-1046P, YTHDF1, ARHGEF18, GNB5, RNU5B-1, MT-CO2, DMXL1, ENSG00000266904, LINC01093, CCL17,
PIRAT1, SLC35A4, LMNTD1, FALEC, AC005618.1, PTP4A1, PDK1, KANSL1, AC005614.1, KF459542.1, LAPTM4A, ROGDI, TTC13, HOPX, MYOZ3, CFLAR-AS1, FBXO22, HEMK1, ATP6V0A1, VPS54, ENSG00000267552, SLC37A2, COXFA4L2, CEP120, UICLM,
AC006483.2, ITGAM, ZBED5, ENSG00000232354, SNX27, MFN2, RABEP2, ENSG00000279495, RFTN1, SDR39U1, RNU6-645P, HSPA6, SLC29A2, AL122035.1, ASF1A, GRWD1, MMP3, FKBP7, PRSS22, AC012676.3, LOH12CR2, LOC100533667, GOSR2, RIOX1, AC012366.1,
PFDN1, CSF1R, CSTF3-DT, CD164L2, KRTAP5-AS1, AC025165.5, ESF1, CCDC174, NDUFV3, AL136141.1, LRP5, RCOR2, TMED2, NBPF15, ENSG00000255585, AC087752.3, EIF4E3, PRECSIT, GCFC2, GPR62, APPL1, NECAP2, AC009365.4, AL359706.1, ENSG00000196951,
MMS22L, CDC27, AP003419.3, AL512408.1, AC008592.2, HLA-J, ENSG00000272752, RN7SL769P, TMEM216, DOK1, RPL28, MT1E, AC138466.1, AC090844.2, ENSG00000279010, RNU4ATAC, AL355303.1, ITGB1-DT, ZFYVE9, ZFAND2A, KRT79, RPL26, LOC124906346, LOC644169, EIF3J,
OLR1, CREBBP, NSUN3, C1RL, SIDT2, FAAP20, MKLN1, ENSG00000253669, LOC105373757, CFAP45, ADSS2, DNAH5, ZC3H12A, EDC3, DYRK3, TMEM272, SEPTIN4-AS1, TNS2, CCNT1, ZNF397, ZEB2-AS1, ST3GAL2, LSM5, DAP-DT, PRRX2,
MDP1, ENSG00000229550, SRP14, ENSG00000267676, KBTBD6-DT, MAD2L2, INTS6, IRAG2, AL353770.4, PIGP, RDH14, PARP12, CFI, PFKP, TMEM69, MDGA1, SRPK1, ENSG00000257624, PPP1R12A, MIB1, ENSG00000275634, ENSG00000278998, ENSG00000257894, CTDSPL, ENSG00000235522,
LINC00460, LINC01108, FGL1, ENSG00000256263, BAIAP2-DT, ENSG00000249996, AC092120.1, ZNF585B, HELB, MIR548AM, BBLN, RXFP3, WIPF2, RNU6-951P, DHX34, LINC02614, SLC71A1, ENSG00000278050, ENSG00000259602, SLC25A45, CTDSP1, ENSG00000244286, TDP1, SMIM29, PTRH2,
CLGN, SNHG32, ENSG00000277129, ENSG00000225935, ENSG00000240006, DHX37, DAPK2, C17orf100, PIF1, NCF2, AC092953.2, MTCH1, AKAP8, CFAP97D1, POLR3A, LOC283299, MICAL3, CYP4Z2P, ZNF230, HNRNPM, NLRP12, ENSG00000227775, RAB17, PLXNB1, MAPK13,
GNA13, PITX2, NOL4L-DT, ENSG00000257808, MON1A, CAPZB, CELF4, GTF2IP9, AF124730.1, ENSG00000227110, PADI1, BRSK1, AP001596.1, GREM1, HTR1F, RPL13AP3, DUBR, FAXDC2, ENSG00000234076, ADGRL1, TFAP2C, LINC02965, DCLRE1A, TGIF2, ACSBG2,
AL078645.1, ZC3H15, ADGRD1, H4C4, LMAN1, GDPD1, TMF1, DYNLT2, TBC1D2B, TAF15, SMIM10, ENSG00000273291, TMOD2, ENSG00000237493, ENSG00000227803, CENPT, ZNF592, APOB, DHFR2, FST, ENSG00000261348, NEXN, CCAR1, BASP1-AS1, DYNC2H1,
OLFML2B, SLC35F1, AC087623.1, PGAP1, DNAJC2, YTHDC2, DLGAP1-AS6, BOC, NSD2, MT-TW, AC084018.2, ENSG00000262691, SMAD3-AS1, ENSG00000225078, PDCD4, PTEN, GPC1-AS1, CIB4, ZNF436-AS1, POMZP3, ZNF829, RBBP8-AS1, ENSG00000252409, TMEM156, CSNK2B,
ELP2, MACROD1, ZNF75A, HSPB2, EFNB3, RNF149, ENSG00000236617, ENSG00000280048, B4GALNT1, DIO2, BCAS2, NEK4, GNG5, ENSG00000267002, CDC37, MIR4757, AC009495.3, PNPLA5, RNU6-1039P, CAND1, AC022144.1, PUS7L, FAM133B, TAB1, ENSG00000267322,
EPN2, PACS2, HERC1, AC010336.1, SLC30A6-DT, UQCC4, HIVEP1, MIR5093, CCRL2, PPP4R1, TEDC2, AL357833.1, C21orf91, SHC4, PCGF3-AS1, H3P32, ENSG00000223745, WDCP, TMEM79, ATG16L2, SLC50A1, FOS, SLC20A1, STAG1, KLF5,
GALNT18, LINC00857, RHBDD2, AC023908.1, AC010335.1, CDHR2, HAUS5-DT, LNCOC1, TMEM132A, ZNF84-DT, LZTR1, HIPK1, ZNF16, METTL9, MTMR9LP, ZNF417, LINC03020, LINC01641, DPP4, LYPLAL1, AC110767.1, SNORD114-1, AL592431.1, CBX7, DBP,
LINC02015, HPS4, FUCA2, BARD1, ENSG00000231188, DCST1-AS1, GTF3C2, PLEKHA8P1, BRCA1, M1AP, RBFOX3, EXOSC5, KU-MEL-3, RASGEF1B, KIF27, ENSG00000223962, LOC124906195, LRBA-AS1, NUAK1, YJU2, CHKA, LINC00607, ATP2B4, TRAV41, CRIPTO,
FBXL16, GARIN1B, COL25A1-DT, EIF4EBP1, AC136475.5, DPF2, TEP1, UGT2B4, ZNF276-AS1, ENSG00000275784, SUCLG2, ABCC9, ITIH4, TBC1D30, UFD1, PLBD2, TMEM167B-DT, ILF3, CDH26, AC243829.1, NME1-NME2, CNTD1, ENSG00000217686, MAPK1, AARS2,
HSBP1, DUSP22, DYNC1LI2, MLPH, TRAPPC2B, ZNF558, CLK3, B4GALT1-AS1, FLNA, CTDSP2, SLC27A5, JAZF1, AC111152.2, AC079384.1, PSMC4, ETF1, COPS4, MAP3K10, BBX, RGS5, EIF3A, RPS15P1, CLIP2, PVT1, WDR47,
SVBP, PSMG2, LINC00901, AC025437.5, TONSL, CDK10, ORAI3, INTS6P1, SMIM14-DT, AC024267.6, RPL18P11, KCNK6, RAB4A-AS1, LOC100506929, MEF2D, MIR4449, CYP7A1, STUM, ZSCAN9, SBF1, LCORL, LINC01089, NDUFAF7, AC009148.1, CDK3,
DDX11L5, ENSG00000267265, PCDHA4, MAZ, HTD2, BFSP1, FRYL, NEK9, ENSG00000225442, ENSG00000272556, TRIO, STS, PIP4P2, AD000671.3, ENSG00000266473, GLMP, APOD, PPP1R10, RNF32, YPEL5, USP43, RASAL2-AS1, H2AZ2, HOXC-AS2, ABCD4,
USP24, PKD1P6, ENSG00000249116, RETSAT, LOC101927687, MRC2, UBOX5, AC078802.1, LAMB2, RNVU1-2, CENPH, ENSG00000255159, NUP37, ARL14EP, UNC93B1, NR1D2, ENSG00000277112, CCDC66, MIR4434, SLC26A5, ARFRP1, MFSD1, RNU6-883P, AP001269.4, GNPTG,
NTN3, ENSG00000280320, AP001412.1, HAUS2, MRPL18, HSD17B2, SDK2, ENSG00000258743, ABCB1, SEC24B-AS1, GPAM, EML1, CTBP1-DT, RNU7-84P, DHX40, APOH, GBP3, INPP5F, IMPG1, CTNS, SYN2, WNK2, AC078880.1, MBIP, MAB21L4,
RANBP9, ATP5MJ, JMY, PHF20, FGF1, MERTK, SORL1-AS1, SLC39A1, ATP6V1H, RPL32P20, REST, MRM2, ARAP2-AS1, LOC100287290, INO80B, FAM199X, MRPL20-AS1, MEIS2, WDFY2, ENSG00000218198, LINC00974, ENSG00000243403, ENSG00000232098, MSL3P1, ARIH2,
LINC01730, PSMF1, WRAP73, SNN, MTMR7, RBMXL1, AC078850.2, KRABD3, ENSG00000279322, TUBG2, MIR4654, NARF, BRIP1, ENSG00000228737, ITPRIPL2, RNF14, INPPL1, AC145423.2, FCF1, AC079915.1, PRELID1P7, TRIM29, MIR3124, SNORA80D, ENSG00000276528,
MEOX1, ENSG00000267278, PDE4D-AS1, ENSG00000258253, NDUFB6, ENSG00000064489, ENSG00000283186, KIF17, GPX4, FAUP4, SPOUT1, TBCK, LINC00612, LINC02817, LARP4B, ATP13A4, HAVCR1, TMEM120B, QSOX1, AC012313.7, SAXO2, EPS8L2, NPAT, PAIP1, ERBB3,
PTBP2, ENSG00000228393, MT-TC, NEURL4, ENSG00000268230, USHBP1, ENSG00000257221, MIR3663, ENSG00000260031, PPT2-EGFL8, CAMSAP2, ARHGAP24, ZBTB46, ZNF892, WBP1, ENSG00000232848, LINC01350, AC009511.2, MTMR4, MIR550B1, LOC124901405, PCGF3, CGB7, TMEM80, AC008033.3,
RNU7-27P, AC009560.1, HNRNPA3, FAM216A, TGM5, BBS7-DT, ERICH3, GUSBP1, SLC2A11, TMEM263, ATP5PD, TIMCC, SLC35G6, DEAF1, AZIN2, SEPTIN14, SACK1D, UBE2K, AC112907.1, ENSG00000235081, CSNK1E, ADORA1, EMX1, WDFY3-AS2, PNPT1,
VLDLR-AS1, CAPRIN1, AC020922.4, LINC01410, AC015660.2, CLSPN, LPCAT3, COMMD8, PIH1D2, SAMD4B, PURPL, MAFF, PPP4R3A, ACO2, ESRG, NPIPB2, PURG, SPHK2, NPY6R, MTX2, CDHR3, STEAP3, ATG16L1, HDAC1, WFDC10A,
ENSG00000262801, MRPL21, GTF2H4, ITGB2, PAXBP1, AL355001.2, BCKDK, AIFM2, HDAC4-AS1, FHOD1, ENSG00000225173, KMT2D, WWTR1-AS1, LRP4, PRKCD, PLA2G6, RAD9A, ABI1, NEMP2-DT, CNOT1, ENSG00000246250, KNTC1, AL139412.1, APTX, ISCA1,
STXBP2, RNF168, STPG1, DUOX2, ENSG00000271853, TARDBPP2, AL354892.2, FNBP4, DCTN2, SYAP1, SH3BGR, MRS2, EED, ENSG00000244247, RACGAP1, SH3BP1, NAGLU, MIR145, SPPL3, RBKS, ZNF543, LMF2, MSH4, RCL1, PIERCE1,
JAK2, ENSG00000235420, CDK6-AS1, AL358472.4, PI4K2B, THAP9, APMAP, RNU7-123P, ENSG00000198211, FAM181A, ENSG00000270437, ATP5F1E, ELOVL6, ENSG00000239552, NAV2-AS3, SLC35D2, UBQLN2, ENSG00000232983, RN7SL51P, DHRS3, NKAP, SAP30L-AS1, WNT10A, C1R, CPT1B,
P3H1, CALCOCO2, SERPINB6, LOC100128770, VPS72, PAPOLA, MRPS26, ARHGEF4-AS1, ENSG00000267530, ACAA2, BICRA, DSTN, ENSG00000232115, BAIAP2L1, ENSG00000254233, FFAR4, MIR548H1, TAF1A-AS1, TRIM11-AS1, ENSG00000255432, PSMB10, AGPAT2, SEC61G, LINC02453, ARL16,
ZNF581, GALNT12, PANK1-AS1, ITPRIP, MIER3, BCL7C, WSB2, PDE9A, PODN, MRPS30-DT, MMUT, C2orf69, ENSG00000258104, AC008676.1, MRPS18C, POM121L2, KAT6B, ENSG00000233203, AP002360.2, CDX1, ENSG00000234784, ENSG00000221990, TMEM129, UNKL, RAB11FIP5,
PKMYT1, SNRPA1, POLE, MTURN, SCCPDH, ZNF426, SERHL, GYG1, FAM174B, KRT13, CYP46A1, NDUFA7, ENSG00000239238, SVEP1, PCDH9, RIOX2, PAN2, NRDE2, ZKSCAN1, TPX2, ENSG00000267036, LOC112268136, GANC, TMEM39A, ENSG00000272508,
GSN, ROCK1, MROH7, ENSG00000270177, CABLES1, TRIM5, AP006621.1, NEK2-DT, MFAP4, CCM2, PKN2, MISO1, EXOC5, CDC42EP5, TMEM9B, ETS2, ACAD10, AC068790.6, ZNF740, CTBP2, ENSG00000282527, NANOS3, TMEM175, UAP1L1, MIR618,
MARCHF9, ZNF146, QTGAL, WWC2, AC005288.1, ENSG00000283023, AKT1S1, LINC00652, MACROH2A1, RORA-AS1, EIF4G1, ITFG1, HGH1, AC015802.4, LIMS1, RN7SL1, RAPGEF1, MAP4, ENSG00000259349, ZFP37, RNA5SP40, FARP1, CLMB, PFN4, FAAP24,
NAA60, NFKBIB, PPP2R3C, PEX11G, RPL17P28, ARL6IP1, AL139246.4, SNORD6, GDPD4, ENSG00000244255, AL161756.1, LOC122455340, ENSG00000234844, IL5RA, ZNF57, CZIB-DT, RNU2-19P, PPP2R3B, KIRREL1, MIR9-3HG, OGFOD1, MIR1245B, ELP6, CARS2, PRICKLE1,
CHAF1A, RTCA, SSX2IP, ENSG00000282827, NFIB, ISG20L2, ENSG00000264458, ENSG00000215380, NDUFC2-KCTD14, ART4, UBE2E1, DNAJC8, RNY1P13, LINC01203, ENSG00000254483, MAP3K7CL, LRP11-AS1, HSPA14, MEFV, BET1, ERAP2, HNMT, SPINT1-AS1, AC104662.2, CNTRL,
PRR14L, ZNF792, CABP4, NUDT13, LINC02481, SELENOO, TJAP1, SH3GL1, DENND10, MAG, AC119427.1, AC008734.2, ENSG00000250634, ARL5B, NUDT16, C17orf58, PPIG, ADRM1, P4HB, PPP3CB-AS1, AC005703.2, SH3D19, YIPF5, ENSG00000227491, MIR626,
LINC01999, PHETA1, NKIRAS2, ENSG00000230046, ENSG00000254678, GGTLC2, ENSG00000255257, FRMD6, ALCAM, KNG1, CECR2, AC011498.6, BMP3, ENSG00000215483, IPO9, DAP, HABP2, SNORD101, ZKSCAN4, LACTB2-AS1, METTL24, ENSG00000272677, MIR181D, ENSG00000253908, SMAD6,
PTGES3L-AARSD1, SLC16A1, LINC00670, ENSG00000273004, SIX3, ENSG00000228616, KRTAP29-1, ENSG00000268870, MIR125B2, ENSG00000229625, RNF115, CDKN2A, GFI1, LINC02226, AL691482.3, LGR6, SEPSECS, LINC01140, LINC00454, ERC1, PLAAT1, HSD17B1P1, CHEK2P2, PFN2, GRHL2-DT,
PA2G4, SPTLC1, DPP10, STN1, ARMCX5, ENSG00000276685, SLC43A3, PTPA, MYO5B, FOXP4, CEP164P1, CIAO2A, DOCK5, NCK2, CCDC178, ENSG00000235159, DNPEP, RMC1, TRIB3, TMEM214, AC138393.3, MME, GHRL, ENSG00000233664, AARSD1,
CDIPTOSP, CCDC61, EPC2, TMEM94, ALPP, VPS45, MED6, AC092159.3, TIGD6, ENSG00000279476, CYB5A, HDHD3, SMARCAD1-DT, AL592166.1, CFB, KPTN, MAPDA, LENG8, HILPDA-AS1, GLB1, C2CD2L, CLCF1, PTK2B, RN7SL35P, CDC25B,
TXNIP, MIR5695, FAM171B, SNORD33, AL138808.1, IFT43, SDAD1, GARIN5A, ELAC1, CFAP73, A2ML1, MIR6781, AEBP1, LIN52, ZG16B, ULK4, ACTR2, MIR1249, SLC48A1, ARMC5, AC087521.3, ASMER1, FUS, CORO2A, PARD3B,
ALDH3A2, TUBA3GP, ELOB, ZFX, CDK5RAP3, EP400P1, NEURL3, DPPA2, GALNT2, RBFA, RPRD1B, RN7SL108P, ATP5F1B, GHDC, ENSG00000267446, ERO1A, LINC00941, ATF1, ARAP3, TYW1B, RBAK, SLC9A1, LASP1, CDT1, TLE6,
DLEC1, ENSG00000280046, RPS17, MIR3180-5, AC079949.1, ENSG00000279253, ZNF19, DCDC1, ENSG00000251279, ZNF781, SDHAP3, PSME3, TTI2, LINC00485, FAM185A, CCND2, KRT86, PPP1CC, MIR607, PPP1R15A, CHAT, LINC02790, DEXI, MAP7D2, MTF2,
ITM2A, CENPK, BANF1, SMIM1, PJA1, ENSG00000262304, HSPBAP1, GALNS, PPP1R14C, MSTO1, EIF3J-DT, TAOK1, EGFLAM-AS5, CYBC1, ALKBH4, MIR4661, AC008543.5, MRPL58, ENSG00000267340, COPS5, MIR3973, CCNI2, INTS13, USP25, LOC105371559,
KMO, MIR4421, PGP, OTUD3, CCR6, MEN1, LINC01484, EMC8, WHR1, ZNF598, TXNDC17, HDLBP, ASAH2B, RANBP1, EMSY-DT, BICD2, B4GAT1, GLRA1, AP003128.1, PANX1, CETN3-AS1, ENSG00000273015, TMEM164, FCHO1, PLCB4,
NLRP1, ZBTB7B, RAB11B, GNG11, AC011495.3, ZNF148, C2orf92, HSD11B2, PDZD8, ENSG00000227925, SPDEF, CSPG4, TRIM11, SDR42E1, N4BP1, FIZ1, ANKIB1, NCLN, POLR2M, HNRNPD, ENSG00000223734, STXBP5L, CDCA2, DACT3, ENSG00000159216,
DESI2, TRIM37, GSG1, SH2D3C, LINC01637, MIGA1, CMC4, TRIM27, ZSCAN10, ACTN2, SYNGR1, KLHL3, ANKRD42-DT, FUZ, SAP30BP, S100A10, PLEKHA1, ENSG00000268744, BDP1, ENSG00000258568, VAV3, ENSG00000283000, PGGT1B, PLEKHH1, MAB21L2,
PFKFB2, BMP8B, ELF2, SETD4, NUP58, ENSG00000267905, ATP13A3, TMEM98, TP53INP2, ENSG00000240960, ST8SIA1, SLC17A5, ENSG00000271361, AL160286.3, WDR82, ENSG00000229204, NPR1, PIAS2, ZNF783, SLC4A2, FSAF1, WNT2B, AC005920.2, RNASEH2B, IL17C,
DPAGT1, KDM5C, ENSG00000281311, MRPL11, ING4, HLA-L, STAB1, TPM3P9, CHDH, CLCN6, NECAP1P2, PSMA3, ZNF662, AC079760.1, CEP78, RAB10, FAM227B, GPHRA, TMCC1, SNX33, AC013727.1, TRNAU1AP, SRPRA, SDCBP2, BACE1,
TXNL4B, C5orf24, ZNF114, KIAA1671, NOD1, ANKRD40, IL12A-AS1, VNN3P, ENSG00000215023, PNN, C12orf75, IQCE, SCG5-AS1, SIRT5, TXNL1, DCTN6-DT, LINC03048, LINC01124, ZNF280B, ZNF433-AS1, HADHA, SCN4B, ZNF366, ENSG00000226954, ARRDC1-AS1,
ENSG00000246323, ENSG00000214646, TERF1, MED1, ARV1, CFAP52, TLR9, BLTP3A, RN7SL57P, RDM1P5, FBXO31, ZNF596, ATP2C2, PROSER3, ANKRD18B, CDKN3, HDGFL2, MRPL51, IFT74-AS1, ENSG00000266501, DECR2, DNAH6, AOAH, ENSG00000240535, TNS3,
COA6-AS1, RPL10, ENSG00000270299, DBF4B, EIF4E2, ENSG00000111780, OXNAD1, LINC01513, AC243773.2, STX18, TFAP2E, BRPF1, LOC124902338, ENSG00000258665, SPATS2, USP8, C8orf33, KATNAL1, CBX2, RPS21-DT, RNPC3, ADCY10, KIAA0586, GLYATL1, ENSG00000279348,
KRT16P5, LINC01300, RPSAP47, DENND6A, AKR1C1, AMZ2P2, GDPD5, GID8, RBMS3-AS3, PIGO, ENTPD2, ENSG00000242136, TRAPPC14, ZGRF1, RPGRIP1L, ENSG00000272277, ENSG00000279238, KLHL4, BMAL1, ARRB1, PTMA, PGAP6, FBXO4, PEA15-AS1, ZBTB4,
LOC642474, LOC389602, FBXO41, PIEZO2, CEP19, TRAPPC3, AC147651.3, MINDY2-DT, ENSG00000277718, GRIN2A, RN7SKP103, TOX2, IDI1, AC104695.4, KRT7, ZNF622, NR4A3, PBX1, MYNN, ENSG00000230450, TANK, RSBN1L, AC110285.6, ADAM28, LCDR,
PRDX2, ENSG00000270811, ENSG00000273998, ELL2, GALK1, PRKCA, LIMK1, LGR4, DYNC1LI2-DT, CPA2, ENSG00000279711, SLC31A1, TPT1, TUT7, MRPL42, POLB, LOC105373346, PEF1, ENSG00000258539, BCLAF1, GPR87, KLC4, AC092611.3, SLC25A26, ENSG00000259717,
NTM-AS3, FKBP1A, ATP2A1-AS1, MIR3611, MROH1, SLC25A5, BHLHE23, TPRN, BTAF1, ARID2, LRRC8C, STK35, EDF1, KLF7, AC107398.2, RPL7P30, SCUBE2, ENSG00000248156, PLEKHG1, PER3, SLC25A27, AL034428.1, ENSG00000277072, TBC1D4, CCDC121,
NRK, LCOR, ENSG00000144455, NLRP2, HNRNPL, ZNF18, SLC15A2, AC005786.2, SRP72P2, DLEU2, NR2C2AP, AC008608.2, LINC01634, LINC02372, ENSG00000275198, MORF4L2, EPIC1, TNRC6A, COMMD2, ENSG00000279329, ENSG00000268412, C1GALT1C1, DCLRE1C, FAM111B, SOCS5,
STX7, ZNF496, CFDP1, CRADD, ENSG00000261804, ID4, RAD54B, NDUFA9, C5orf47, LINC02213, CXCL5, C19orf38, ENSG00000270620, ANKRD27, JAKMIP1, WASHC2A, KLHL12, FTCD, PSD4, HSPB7, RN7SL519P, SLC30A7, ENSG00000254336, SYNRG, NUDT16L1,
TRAFD1, GTF3A, CCDC90B, IPO4, KCND3, MARCHF5, ENSG00000223768, POPDC2, ENSG00000274755, ENSG00000252804, TENT4A, PCDHGA10, LINC02658, PRR4, CLCN3, ENSG00000258325, ENSG00000249967, ENSG00000228450, SF3A2, RNF122, AC006449.2, DDX49, HCG27, CLDN14-AS1, CAPN7,
GLUD1P3, TOMM34, ABHD3, CEP43, NUP133, B4GALNT2, ENSG00000234261, VPS4B, CFAP300, AMPH, PP12613, KMT5C, RAC1, ENSG00000237525, TANGO2, ENSG00000272446, ENSG00000228288, GET3, CSDE1, ENSG00000124593, LOC105375623, ADGRF1, DGKA, MAP2K7, FAM91A1,
NSMCE1, EXOG, COL4A6, CALCR, RPL23AP75, LINC02983, AC005342.1, AL138760.1, CCDC124, ZNF383, ZNF542P, EHF, MYO1B-AS1, NAPSA, ZNF426-DT, MRPL14, RNU6-237P, PLAG1, UGDH-AS1, LINC02981, ACTR6, CCDC86P2, DDX39B, COLEC10, NCEH1,
MIF, ZC3HC1, UVSSA, GAD1, SEPTIN12, SCGN, S100A6, THBS4-AS1, AC008522.1, EMG1, SPIN4, MAT2A, CCSAP, ADPGK, MAMSTR, NEFL, SFTA1P, LOC105369167, PSD3-AS1, PROZ, CYTOR, CYP4F11, AC003685.1, LINC02464, RC3H1,
RNU6-107P, MOGS, TPR, PTGR2, TRAIP, LOC124904613, UBE2N, LINC01963, ENSG00000279368, RFC1, AUH, ZNF778-DT, PSAP, ENSG00000236307, RPL12P25, CSPP1, AC007405.2, STRADB, ENSG00000226133, AC096558.2, RHBG, MORC3, AC093620.1, AC012409.4, PTH1R,
MEG3, AC079313.2, TUBA1C, UBE2R2, TADA3, AL049597.2, ACSL5, SMCHD1, ACOT4, ENSG00000234688, IGHD4-17, VHL, RNFT2, MARK1, CSTF1, MROH6, AC092687.2, HOMER2, NTF4, TJP2, ENSG00000270673, UBA5, SUMO4, OTUD6B-AS1, CD72,
EZR, GNAI2, GUK1, GPR162, RPA3, IGLV1-51, FANCM, ADAMTSL5, ENSG00000275688, ZFAND4, IFITM2, SUCLG2-DT, AC079174.1, RNU6-197P, ATF7IP, MTMR14, CCDC18, SLFN11, ZNF475, PICALM, CCT2, UQCRQ, ENSG00000261645, RPL30, LRRCC1,
CD164, OR51F2, ZNF414, LOC112268270, AC133550.3, MANF, DNAAF3, AC006960.3, ENSG00000233516, TOP6BL, CASP14, CLNK, CSGALNACT1, ENSG00000228404, BUD13, FARP2, RCC1, ACTR1A, HAUS5, SRSF6, RNF150, NFIC, ENSG00000171570, SYS1, ADAMTS16-DT,
AC012506.2, SLC7A6, ZCCHC9, LIN7C, SMIM20, ENSG00000248626, VSIG10, MYMK, ZNF705A, SYT11, LINC01132, ENSG00000258674, ZNF710, FOCAD-AS1, MAP7-AS1, LY6K, CINP, ENSG00000248846, OVCA2, DIPK1B, BEND6, ENSG00000230165, FEZF1-AS1, LRRC51, RNF138P2,
B4GALT3, FAM149A, RAPGEFL1, TMEM213, ZBTB2, RPL23AP85, GTPBP4, ENSG00000232756, AC005837.4, GNAI3, TFDP1, PNRC2, ABRAXAS2, CRYGC, AC008641.1, AL121578.3, AC106028.5, MRPL32, SLC39A6, ENSG00000237274, H2AZ1, RPL21P122, SPG21, CSNK1G3, KIF11,
ARHGAP35, DHFR, INAFM1, STAR, RGS14, LRRC37A5P, UBXN7, RBMX, ENSG00000237193, AC005256.1, EIF4A3, SCRIB, FPR2, ENSG00000253377, ENSG00000250715, PTPN12, FBXO33, ETAA1, MYG1-AS1, EXOSC7, GADD45GIP1, RND1, SFRP4, COG3, PPP1R1C,
TSPEAR-AS1, AC073957.1, NPHP3, WDR13, PCDHA11, KCTD11, SRGAP3, ENSG00000278953, RNVU1-15, WDR25, SETD1B, ARHGEF2, SURF1, USP22, LINGO1-AS2, Z97192.1, AC012291.2, METTL23, SLC34A3, TRIB1, RNF145, EXOC8, BAG4, ENSA, ABCA9,
ENSG00000212717, RPL37A, CCZ1P1, EXT2, PDXP-DT, BCAR4, MASTL, ZNF559-ZNF177, AP1B1, PROCA1, ZNF547, WTIP, RWDD3-DT, HACD1, LRRFIP1, TRIM59, AC006238.1, ENSG00000256566, SMG6, LRRC58, MIR6775, BCL9, SNORA48, RNVU1-26, APEX1,
CNTNAP2, DUSP14, RALY, NOL11, OBP2B, ACKR2, AZU1, ANKRD2, PFN1, ATP6V0E1P1, AC092681.3, ENSG00000213513, ITGA3, TIMM21, SAE1, RPEL1, NISCH, TXN2, FSD1, INTS10, ANGPTL4, AP003119.3, TM4SF1-AS1, BUB3, RNA5SP395,
ENSG00000272657, ENSG00000263063, NOS1AP, ENSG00000196295, XPNPEP1, AC011498.1, NSMCE2, FUT8, H2AC20, GRK6, AL132712.1, PPP3CB, LINC02294, ENSG00000258810, INS-IGF2, PTPN1, SLC44A4, EEF1DP5, AC120024.1, TP73, MYO10, PNCK, FARS2-AS2, OTX1, AP000697.1,
TMEM37, AC023669.1, PDS5A, ENSG00000215177, B4GALT5, GSN-AS1, C2CD3, FOXJ1, PSMB1, EIF5B, MTCP1, RUNDC1, FTSJ3, SLC35E2B, ASTN1, ENSG00000179277, GPR156, EEF1A1, CEACAM6, LCMT1-AS2, EPB41L5, ABHD17A, TAF1A, RNU6-2, ABCB5,
PIDD1, BTBD10, MIR3155A, RSRC1, AC020656.1, MICOS10, LOC124903420, ENSG00000225076, TRBV12-4, LAPTM4B, PHKG2, PKD1L2, CYP4B1, CDPF1, AC005920.3, ADGRA3, STRIP1, LINC02125, NBEAL1, CLASP2, BTG1, EIPR1, AL592114.3, ENSG00000260572, JKAMP,
GNS, CNOT10, ENSG00000279526, SERPINF1, SPMIP4, TLR3, BCL2L1, TMEM63B, GPC1, POLD1, AC009495.2, SDHAF1, SFN, ENSG00000278482, PRORP, AP001496.2, PPP2CB, CEMIP, AL136309.4, IL17RE, NUDT21, ZNF763, NDUFAF8, HEXB, MIR17HG,
TMTC2, UNC93A, NEDD1, LRP10, ZNF334, DPP9, SPATA20, AIMP1, ODAPH, CACNB1, TBCA, IL1A, SLCO4A1, ENSG00000260007, AP001442.1, ENSG00000248751, RTN3, FAM3C, GGTLC1, ST6GALNAC3, CLDN6, ETFRF1P1, RCAN2, AL096828.3, BOLA1,
UQCRBP2, ENSG00000258569, ALPL, SLC35B4, TXK, OGA, ENSG00000226314, COL1A1, AL807757.2, LOC105377261, ENSG00000241621, CAMK2D, ZNF770, DNAH7, LUCAT1, ENSG00000262587, RAB27A, EFR3A, TEPSIN, TRAPPC11, TBXAS1, MTRR, RNF20, OASL, BANK1,
SNHG16, LOC101929494, AC010328.1, ENSG00000251844, NACAD, SSTR5, RPL32P22, FLT1, PIK3R4, ENSG00000228485, ENSG00000242073, IFFO2, SIPA1L1, FBLN5, MEA1, PBX2, UBE2W, SLITRK5, MRPL19, BRF2, DRC3, GSK3A, SNORD59A, GMIP, ZNF84,
ENSG00000225642, MIR193B, CHI3L2, KBTBD8, ENSG00000283179, MAN1B1-DT, EXO1, NDUFV1, KCNB1, RPS15AP6, ELK4, PSMC6, LINC02189, GAS2L3, ENSG00000231770, PPP4R4, TMEM86B, PNRC1-DT, RNU6-1105P, TRIM56, ASCC2, ENSG00000279992, LOC124900364, RPP25L, ZNF732,
CDC42BPB, SLCO2B1, AL365295.1, DAPK1, WDR31, ENSG00000222515, FAM237A, PELO-AS1, OR56B1, RCBTB2, MGC16275, AL117378.2, BLOC1S5-TXNDC5, STX10, KHNYN, TOMM40, AL121988.1, FAM86EP, IMPDH2, CIROZ, CEP126, RYK, TAF5, LYRM2, TAF6L,
NUDT3, ENSG00000277108, U8, ENSG00000272273, LRP3, ENSG00000259826, ESAM-AS1, SNF8, YBX3, PRKCSH, TMEM97, ENSG00000262420, ARMC6, ENSG00000267110, SCN1B, HTR1D, EBF4, STAT4, AGPS, MTIF3, ENSG00000282199, PHPT1, RPS27AP6, WIPF3, CISD3,
FAM53B, TRBJ2-2P, CBL, SYNJ2, GEMIN8, SCARNA9, VN1R93P, EYA1, ZDHHC14, PRAME, PHLDB3, AC097358.2, IL1B, LINC00330, MGST2, AL450468.2, MAGED1, RPS19, ENSG00000248924, RNU2-72P, NDUFAF5, STXBP5, ACVR1, NAALADL2, AC093503.2,
SSR1, CHD2, SLC12A9, ENSG00000256966, AC104063.1, LINC01149, LINC00836, ENSG00000283533, GNAT2, RALGDS, PKM, ENSG00000225898, SALL4, ZNF608, DMD, RNF217-AS1, SENP3, PRKX, OAZ2, ENSG00000250222, AL031848.2, AC069209.1, GAS7, AC010761.2, NUMBL,
MAP3K21, IP6K1, LAMTOR2, ENSG00000273331, SNORD28, HOXB3, LOC124900399, LINC01278, CD151, BTN2A2, SPATA7, ENSG00000279255, RPS6KL1, SLC7A5, FBXO42, PELP1-DT, IKBIP, CYLD-AS1, FAM131A, ALKBH6, EHD4, CD40, ENSG00000260724, NHSL3, TRIM74,
TGM6, IGF2BP2-AS1, TSPAN19, ENSG00000251445, GABRA5, SLC25A15, SUN5, STK38L, IPPK, ENSG00000223799, WDR93, ENSG00000279988, SCO2, RNH1, SLC9A7, LINC00687, PRKD2, ZNF747, RP9P, CC2D1B, IRS2, ZNF443, ENSG00000234999, AC008750.5, HS2ST1,
SULT1D1P, FNTB, ZBED8L, TTC14-DT, RPL23AP5, PNPLA8, ENSG00000269172, AC025437.4, RNA5SP234, STEAP1, TMEM134, AC018653.1, PCBD1, MINK1, NWD1, DZANK1, LOC101927896, AC007029.1, RPL26L1-AS1, ZBED11, TGFBR2, MT-RNR2, LRFN3, AL450344.3, TAPT1,
MIR544B, HMGN1, VAMP5, SCOC, ENSG00000278013, DEPDC1-AS1, FIRRM, ATG3, PEX26, ZNF232, BKGD, PPHLN1, AC104123.1, PPDPF, DHRS7B, LIMA1, ENSG00000178882, LIMS2, GSK3B-DT, CLIP4, PTCSC3, STARD4-AS1, RNU6-880P, CIITA, AGGF1,
AC078828.1, TOR1AIP2, HIVEP3, SEMA5A, SCAMP3, IKBKB-DT, IRS1, BCOR, GPD2, WDFY3, CTNNAL1, ALAD, EPHA2, LINC00343, ENSG00000254638, CMKLR2, AL356019.2, ENSG00000280060, THOC2, MRPS34, ENSG00000242507, AC011445.2, METTL13, NUP43, RNU6-175P,
ENSG00000279962, RNU6-497P, ENSG00000224361, NDUFC2, ENSG00000229143, RNVU1-2A, DFFA, ZXDB, CD274, AC087623.2, CCDC3, PRKAR2A-AS1, ENSG00000267173, LINC00971, ENSG00000280178, ENSG00000277981, LINC01169, FAM86HP, REPS1, GDA, ENSG00000229747, IRF2BPL, ZNF816-ZNF321P, PCIF1, AJUBA,
C3orf38, GPR179, MIR2113HG, RGS17, NUP35, TEX41, LMBR1L, ANKRD28, KCTD1, SAP25, AC008738.1, AC005972.1, AGO4, USP14, ATXN10, TSPYL4, ENSG00000187695, REEP5, EPN3, ENSG00000261496, ENSG00000187534, ARSL, MRFAP1, RAB6A, THSD7B,
ENSG00000270861, RSRP1, TMX2-CTNND1, LINC03017, EXOC4, TSPAN31, THOP1, SAMD11, RBIS, LOC105372321, KLHDC7A, RMDN1, LOC646012, LMLN, TAS2R1, FAM32A, TMEM271, SMARCA4, GEMIN7, MRPL47, SLC18B1, ENSG00000253720, RN7SL681P, DLST, EQTN,
MAP3K4, ENSG00000279821, KPNA2, ILKAP, SMC1B, TWF2-DT, HERPUD1, ALPK2, SIRPA, ZNF287, RFX5, PTBP1, ATXN1L, LRRC15, ENSG00000213025, ASPG, CUL4B, MRPL12, POR, AL359397.1, LEPR, MRGBP, CIMIP2C, ZNF776, BANCR,
KRT16, SLC25A21, PRKAR1A, ARHGEF39, ENSG00000232909, SBDSP1, MGA, PHB1, OR10J2P, FOXA1, AC023034.2, LIG1, HPX, COLEC11, PGLS, LBX2-AS1, LOC124906892, SOS2, POGK, DDHD1, GUCY1B2, AL390866.1, AREL1, HYAL3, UBE2G1,
ARHGAP42, LOC100506405, ANKMY2, NUDT8, TAFA5, AC020891.2, ENSG00000245281, ENSG00000188002, GRPEL2, ABTB1, SELENOH, RN7SL521P, TLE4, REP15, STMP1, AC079866.2, MRAS, CSRP1, AC099567.1, MT-ND6, ZSCAN5C, EP300, ZNF177, KIAA0319, DNMT1,
SNX25, CLEC3A, LINC01191, AL133410.1, LOC105376713, PIGT, RP1, RAD51AP2, SIVA1, AC022916.1, CSTBP1, CATIP-AS1, LINC00339, EDN2, KLF2-DT, ENSG00000260650, ENSG00000226853, ENSG00000260443, ENSG00000271857, NFYA, AC105020.6, ENSG00000279048, FASTKD4, KLRD1, HIBCH,
CEP57, AHCTF1, ENSG00000188223, MIR4429, STXBP1, CIP2A, RERE, ENSG00000250329, U2SURP-AS1, AC008875.1, ENSG00000229590, PDGFRB, ODR4, TNRC6B, GNB4, ENSG00000257531, ANXA6, ENSG00000267740, TGFA, STARD10, A2M, PSMC3IP, DDX56, AC093904.1, LINC01098,
SSR3, SH3GL3, LEKR1, NTMT1, MRPL37, ANKS4B, KIRREL3-AS3, MATN3, ENO4, ENSG00000260249, SATB1, ENSG00000279840, PPIL2, AC026495.1, ACOX2, PDLIM2, SAT1, DGKB, ATF4, PXN-AS1, ITGA5, ZBTB44-DT, PNKP, CD63, MGAT4C,
MPST, LINC02259, PSMD8, DDX54, KDM4B, ENSG00000270344, SCARB1, SIRT7, PCBP3, FAM120B, SLC2A10, MAST3, ZNF747-DT, C8orf76, HSPE1-MOB4, GPD1L, C19orf81, AL358072.1, HS1BP3, RPS21, ENSG00000267314, SNRPD2, RHOQ, RPL21P25, SPSB3,
CPEB2, EXOSC6, CCDC146, WDR3, RPL7AP82, DENND1C, SSC4D, SRP14-DT, NLRC4, MYO5A, VPS51, GABARAPL1, ZBTB20, TANC2, CRYM, ACSL1, KTN1, RNU6-1110P, MAP1LC3B, FUBP1, AC093512.1, ELOC, POLD4, ZNF331, ABHD13,
CCNL1, PTGER1, GSTP1, MBOAT7, ENSG00000198948, POLD3, LOC124906377, SNAPC3, EGILA, HDAC10, ENSG00000260342, RPS27P16, SHOC2, CCDC69, MRPS28, ANAPC7, PTCD2, ENSG00000254610, IMP3, ENOX1, GPRC5A, GSTZ1, CALHM4, HAL, PNPLA2,
ENSG00000236056, ATG12, YIPF6, MICU3, DPH7, ADAP2, RPL5P28, ENSG00000227248, MED23, TEC, GGT7, RASSF2, AC093843.1, RAD21, AL450992.1, ENSG00000267475, FHOD3, THAP12P3, TSSK3, FNDC1, PDHX, CTDNEP1, GRID2, ENSG00000252139, MIR6090,
ENSG00000259023, ENSG00000260927, SEZ6, AL359710.1, NIFKP4, BRAP, COG1, CYB5R2, TUBD1, ENSG00000260828, TEX14, ST6GAL1, SEMA7A, ENSG00000260526, CCDC138, TCF7L2, CNIH3, EXD1, GPATCH8, CLYBL, TLK1, POU6F1, ENSG00000249183, AP003064.2, ACBD5,
CHORDC1, OSGIN1, ENSG00000255507, AP1M1, ACY1, RSPH3, AC012615.1, ENSG00000232608, TUBB2A, LINC03002, URM1, NR2F2-AS1, MED19, RAB30-DT, KANSL2, ENSG00000277524, GGA2, IL36R, EID1, IQANK1, ICMT, NARS2, 7SK, SLC52A1, AL451069.2,
PLS1, KRT41P, MIR298, RABEPK, SYNCRIP, ANKH, MIR1302-3, UBXN7-AS1, AC013565.3, PPP2R2A, MAEA, ENSG00000262560, CHRD, CTNNB1, LOC100506444, PPM1B, RN7SL454P, ENSG00000279035, ENSG00000177822, TNPO2, SLIT2, TTC1, RNA5SP31, LOC105375483, LINC02609,
CA12, RNF40, RC3H1-DT, GATB, ZNF511, ENSG00000272931, PIP5K1C, LOC100130612, RPS11, ENSG00000256982, PLEKHA7, SMARCA5, BMPR1A, TAMM41, MT-TG, SUB1, ENSG00000249519, MIR187, BIN1, ENSG00000197445, AC092567.1, ZW10, MLXIPL, RPL37, KHSRP,
FBXW9, MUSTN1, NT5C3B, RPS7P1, LGALS9, TTC9C, AC115102.1, CCDC83, SERTAD3, ARL6, AC017002.1, HAR1B, AC073046.1, TMED7-TICAM2, ADAMTS1, DIXDC1, LOC102724511, LINC01816, GEN1, PDIA5, KLHDC8B, RRAS2, AL136115.2, TLR1, TACR1-AS1,
AC080129.1, MXI1, RNF41, AIG1, TIMM10, TAF10, CTDP1, ENSG00000250644, KBTBD4, EXD3, SNORA50C, UBB, TMCC2, ROPN1L, ENSG00000213160, SF3A1, GADD45A, NOMO1, LINC01925, MTMR1, SLC2A4RG, STIMATE, LINC02112, AC117383.1, AL353708.1,
AC008686.1, ANO2, LINC01870, FENDRR, PC, RALGPS1, RUNX1T1, ZNF765, CHRAC1, HID1, ARID1B, KDSR, PPP1R15B, LBP, SLIT3, ASPSCR1, Z97198.1, PLS3, DDX59-AS1, GLUL, EVA1C, SLC2A3, AC244517.1, ENSG00000279086, QRSL1,
ENSG00000281126, BNC2-AS1, SMAP1, SCAP, PRKAB1-AS1, LINC01605, CSNK1D, GTF2E1, AL358115.1, B2M, PPP1R35, MAPK7, GAS1RR, SPAST, LINC02410, CEMIP2, IRF9, HPS3, IL36RN, ARHGAP33, SOCS1, H1-0, UNK, NOP14, DYNLL2
